Disease: uterine cancer
Species: Homo sapiens
Database: Alliance of Genome Resources disease annotations
Description: A female reproductive organ cancer that is located in the uterus.
Identifier: DOID:363
Synonyms: CA - cancer of uterus; cancer of the uterus; cancer of uterus; malignant neoplasm of body of uterus; malignant neoplasm of uterus; malignant uterine tumor
Parent terms: is a female reproductive organ cancer; is a Uterine Neoplasms
Child terms with annotated genes: endometrial cancer (170); placenta cancer (11); cervical cancer (107); uterine carcinoma (48); uterine corpus cancer (6)
Evidence codes: IAGP association of genotype and phenotype; IEA electronic annotation; IEP expression pattern

Associated genes (8):
- H19 (H19 imprinted maternally expressed transcript): marker, IEP PMID:15618002
- KLK10 (kallikrein related peptidase 10): marker, IEP PMID:16647913
- L1CAM (L1 cell adhesion molecule): marker, IEP PMID:13678974
- HMGA1 (high mobility group AT-hook 1): implicated via orthology, IEA based on Hmga1 (Mmu)
- LETMD1 (LETM1 domain containing 1): marker, IEP PMID:12879013
- AURKA (aurora kinase A): implicated, IAGP PMID:17599395
- KIF11 (kinesin family member 11): implicated via orthology, IEA based on CIN8 (Sce)
- EBAG9 (estrogen receptor binding site associated antigen 9): marker, IEP PMID:16842844

Further genes annotated to more specific terms (279):
ADAM9, ADAR, ADRB3, AFP, AKT2, ALPG, ALPI, ALPL, ALPP, ANG, ANGPT1, ANGPT2, APC, APEX1, API5P1, AR, AREG, ARID1A, ATM, ATP7B, ATR, AURKB, AXIN2, BAD, BAG1,
BAK1, BAX, BCL2, BCL2L1, BET1L, BIRC2, BIRC5, BMP4, BRAF, BRCA1, BRCA2, BRIP1, BSG, BST2, CA9, CADM1, CASP3, CCL22, CCNB1, CCND1, CCND3, CCNE1, CCNG1, CCR4, CD274,
CD46, CD55, CD59, CD82, CD9, CDC25A, CDC25B, CDC25C, CDH1, CDH13, CDK1, CDK2, CDK4, CDKN1A, CDKN1B, CDKN2A, CDKN2B, CGA, CHEK2, CHI3L1, COMT, CSF1R, CTNNA1, CTNNB1, CYP19A1,
CYP1A1, CYP1A2, DAXX, DLG1, DNMT1, DNMT3B, EFEMP2, EFTUD2, EGF, EGFR, ENO2, ERAP1, ERBB2, ERBB3, ERBB4, ERRFI1, ESR1, FANCA, FASLG, FGF1, FGF2, FGF7, FGF8, FGFR2, FGFR3,
FOS, FOSL1, FOXO3, FOXP3, GHRH, GPC3, GPX3, GRB2, GSK3B, GSTM1, GSTT1, HDAC1, HDAC2, HDAC3, HDAC6, HLA-B, HLA-DPB1, HLA-DQB1, HLA-DRB1, HNRNPC, HOXB13, HRAS, HSPA8, HTRA2, IGF1R,
IGF2, IGFBP3, IL10, IL1B, INHA, INHBA, INSR, INSRR, IRF1, JAK1, JUN, JUP, KDM3A, KDR, KHDC3L, KISS1, KIT, KMT2A, KMT2E, KRAS, LNPEP, LTA, MAP2K3, MAP2K6, MAPK1,
MAPK3, MCM4, MCPH1, MDC1, MED4, MEI1, MGMT, MGP, MIR152, MIR21, MIR31, MLH1, MLH3, MMP1, MMP13, MMP2, MMP7, MMP8, MMP9, MRE11, MSH2, MSH3, MSH6, MTHFR, NCOA1,
NCOR2, NDUFS6, NKX2-1, NLRP7, NOS3, NOTCH1, NOTCH2, NOTCH2NLB, NOTCH2NLR, NOTCH3, NOTCH4, NRAS, PDCD1, PDCD10, PDGFB, PDGFRA, PDGFRB, PDPN, PGM1, PGM3, PHB1, PIK3CB, PIK3CD, PIK3R1, POLD1,
POLE, PRKCA, PRKN, PTEN, PTGES, PTGS1, PTGS2, PTK2, PTPN11, PTPN6, RAD21, RASSF1, RB1, RELA, RNF43, RRM2, RUNX1, RUNX3, SF3B1, SF3B4, SFN, SHBG, SKP2, SMAD2, SMAD3,
SMAD4, SMAD7, SOCS2, SOS1, SPAG5, SPAG9, SPARC, SPINK1, SPP1, SRSF1, ST14, STAT3, STK11, SULT1A1, SULT1E1, TAP1, TAP2, TERC, TERT, TES, TFF1, TFRC, TGFBR3, THRB, TIMP1,
TIMP2, TIMP3, TIMP4, TK1, TLR9, TMBIM6, TNF, TNFRSF10A, TNFRSF1A, TNFRSF1B, TNFRSF4, TNFSF4, TOP2A, TOP6BL, TP53, TP63, TP73, TSG101, TYMP, UGT1A1, VEGFA, WIF1, WNT2, WNT4, WNT5A,
WT1, XIAP, XRCC1, ZFHX3
